Organism: Nakaseomyces glabratus CBS 138
Source: Gene Ontology annotations
Aspect: molecular function
Further genes annotated only to more specific terms: 1112
Evidence codes: IEA electronic annotation

Genes annotated directly: enables, IEA (114):
CAGL0G06732g, CAGL0E05126g, CAGL0M13585g, CAGL0I02684g, CAGL0I10923g, CAGL0J06402g, CAGL0F00979g, CAGL0H06149g, CAGL0K03465g, CAGL0D00484g, CAGL0A01045g, CAGL0H08085g, CAGL0A03366g, CAGL0F01001g, CAGL0I08503g, CAGL0M11484g, CAGL0J04554g, GLN1, MLS1, SPE4, CAGL0E02343g, CAGL0M13497g, CAGL0L07106g, CAGL0K00231g, CAGL0G05852g,
CAGL0G00352g, CAGL0I06809g, CAGL0D05280g, CAGL0J01023g, CAGL0B03993g, CAGL0C01397g, CAGL0L03135g, CAGL0B00638g, CAGL0J06204g, CAGL0L11176g, TKL1, PYC2, PDC5, CAGL0A00847g, TPS1, CAGL0M06215g, CAGL0K11506g, CAGL0M06369g, CAGL0G04147g, CAGL0G08228g, CAGL0B04015g, CAGL0G01100g, CAGL0H06303g, SPE3, CAGL0E04158g,
CAGL0J06314g, CAGL0E06556g, LSC2, LYS21, CAGL0E02871g, CAGL0G01969g, CAGL0H08305g, CAGL0B02387g, CAGL0J09372g, CAGL0L10208g, TPS2, CAGL0F08327g, CAGL0L11088g, GPM1, CAGL0C02783g, CAGL0J04356g, CAGL0K06831g, CAGL0F08723g, PYC1, CAGL0D02178g, CAGL0L05302g, CAGL0G04741g, CAGL0G09823g, ROT2, CAGL0D01100g,
CAGL0M03377g, CAGL0B02794g, CAGL0K03289g, BAT1, CAGL0A01023g, CAGL0I09009g, CAGL0I07139g, CAGL0J08800g, CAGL0J00561g, AAT1, CAGL0A04653g, FCY1, GSH1, CAGL0K10780g, CAGL0H06523g, THI3, CAGL0E05676g, MEU1, CAGL0E05148g, PYK1, CAGL0I08987g, CAGL0L09273g, DLD1, BNA3, CAGL0J06468g,
CAGL0D01892g, FBP26, CAGL0J09768g, CAGL0M01694g, BAT2, RIB2, CAGL0K01705g, ICL1, CAGL0K00913g, CAGL0H02387g, ARO10, CAGL0M03245g, CAGL0E01529g, CAGL0E05610g

GO term: catalytic activity
Catalysis of a biochemical reaction at physiological temperatures. In biologically catalyzed reactions, the reactants are known as substrates, and the catalysts are naturally occurring macromolecular substances known as enzymes. Enzymes possess specific binding sites for substrates, and are usually composed wholly or largely of protein, but RNA that has catalytic activity (ribozyme) is often also regarded as enzymatic.
Identifier: GO:0003824
Synonyms: enzyme activity
Parent terms: is a molecular_function
Child terms with annotated genes: oxidoreductase activity (176); transferase activity (452); hydrolase activity (380); lyase activity (37); isomerase activity (57); ligase activity (61); demethylase activity (1); catalytic activity, acting on a protein (283); catalytic activity, acting on a nucleic acid (181); deacylase activity (13)
